Morquio syndrome C
Homo sapiens, Enrichr library Rare Diseases AutoRIF Gene Lists

Set type: genes associated with a disease
Resource: https://amp.pharm.mssm.edu/geneshot/

Genes (25):
TNF OSM ARSB APRT GEM SP1 GUSB GALNS PIEZO1 TLR4 NEU1 NAGLU NDP IDUA GLB1 SUMF1 GAL CTSB IDS C2 TPM3 EFS HGF MALL LACRT
